Scrt2
Mus musculus, miEAA, miRTarBase mature

microRNAs (9):
mmu-miR-214-3p mmu-miR-24-3p mmu-miR-329-3p mmu-miR-362-3p mmu-miR-466f-3p mmu-miR-466i-3p mmu-miR-466m-3p mmu-miR-466o-3p mmu-miR-761
